CENPN
Homo sapiens, miEAA, miRTarBase mature

microRNAs (72):
hsa-miR-1225-3p, hsa-miR-1233-3p, hsa-miR-1236-3p, hsa-miR-1270, hsa-miR-129-5p, hsa-miR-1298-3p, hsa-miR-1303, hsa-miR-135a-5p, hsa-miR-135b-5p, hsa-miR-136-5p, hsa-miR-1470, hsa-miR-1827, hsa-miR-19b-3p, hsa-miR-2115-3p, hsa-miR-216b-5p, hsa-miR-3126-3p, hsa-miR-361-5p, hsa-miR-3612, hsa-miR-383-5p, hsa-miR-3929, hsa-miR-4257, hsa-miR-4433a-3p, hsa-miR-4469, hsa-miR-4478, hsa-miR-4490,
hsa-miR-4640-5p, hsa-miR-4649-3p, hsa-miR-4667-3p, hsa-miR-4683, hsa-miR-4691-5p, hsa-miR-4693-3p, hsa-miR-4695-5p, hsa-miR-4722-5p, hsa-miR-4726-5p, hsa-miR-4742-3p, hsa-miR-4768-3p, hsa-miR-4774-5p, hsa-miR-485-5p, hsa-miR-486-5p, hsa-miR-510-5p, hsa-miR-512-5p, hsa-miR-516a-3p, hsa-miR-516b-3p, hsa-miR-5702, hsa-miR-595, hsa-miR-620, hsa-miR-627-5p, hsa-miR-650, hsa-miR-6515-3p, hsa-miR-665,
hsa-miR-6721-5p, hsa-miR-6749-3p, hsa-miR-676-5p, hsa-miR-6792-3p, hsa-miR-6796-3p, hsa-miR-6807-5p, hsa-miR-6808-5p, hsa-miR-6815-3p, hsa-miR-6840-3p, hsa-miR-6847-5p, hsa-miR-6880-5p, hsa-miR-6884-5p, hsa-miR-6893-5p, hsa-miR-6895-5p, hsa-miR-7160-5p, hsa-miR-7162-5p, hsa-miR-7850-5p, hsa-miR-8081, hsa-miR-937-5p, hsa-miR-940, hsa-miR-99a-3p, hsa-miR-99b-3p
